GO term: exocytic vesicle
Species: Drosophila melanogaster
Database: Gene Ontology annotations
Description: A transport vesicle that mediates transport from an intracellular compartment to the plasma membrane, and fuses with the plasma membrane to release various cargo molecules, such as proteins or hormones, by exocytosis.
Identifier: GO:0070382
Synonyms: exocytic constitutive secretory pathway transport vesicle; exocytotic vesicle
Parent terms: is a transport vesicle; is a secretory vesicle
Child terms with annotated genes: synaptic vesicle (73); endosome to plasma membrane transport vesicle (1); exocytic vesicle membrane (26)
Aspect: cellular component
Evidence codes: IBA biological aspect of ancestor

Genes annotated directly: is active in, IBA (8):
btsz, Rab27, Syt1, Syt12, Syt4, Syt7, Sytalpha, Sytbeta

Further genes annotated to more specific terms (69):
- Vha100-1 (Vacuolar H[+] ATPase 100kD subunit 1)
- Hip14 (Huntingtin-interacting protein 14)
- Gdi (GDP dissociation inhibitor)
- LanA (Laminin A)
- nwk (nervous wreck)
- VGAT (Vesicular GABA Transporter)
- CanB2 (Calcineurin B2)
- lap (like-AP180)
- Dop1R2 (Dopamine 1-like receptor 2)
- stac (staccato)
- Rph (Rabphilin)
- Dap160 (Dynamin associated protein 160)
- BORCS5 (BLOC-1 related complex subunit 5)
- unc-13-4A (unc-13-4A)
- Lamp1 (Lamp1)
- Snapin (SNAP associated protein)
- Septin4 (Septin 4)
- lovit (loss of visual transmission)
- Vps45 (Vacuolar protein sorting 45)
- Hdc (Histidine decarboxylase)
- Rab5 (Rab5)
- VGlut (Vesicular glutamate transporter)
- mfr (misfire)
- CanB (Calcineurin B)
- Rab3-GAP (Rab3 GTPase activating protein)
- CG2611 (uncharacterized protein)
- Atet (ABC transporter expressed in trachea)
- AP-2mu (Adaptor Protein complex 2, mu subunit)
- Rab35 (Rab35)
- jeb (jelly belly)
- Catsup (Catecholamines up)
- Dysb (Dysbindin)
- Mctp (Multiple C2 domain and transmembrane region protein)
- Rab8 (Rab8)
- brp (bruchpilot)
- wls (wntless)
- Vmat (Vesicular monoamine transporter)
- Frq2 (Frequenin 2)
- stnB (stoned B)
- Cadps (Calcium-dependent secretion activator)
- Syngr (Synaptogyrin)
- Rab3-GEF (Rab3 GDP-GTP exchange factor)
- Eps-15 (Epidermal growth factor receptor pathway substrate clone 15)
- Csp (Cysteine string protein)
- unc-13 (unc-13)
- stnA (stoned A)
- comt (comatose)
- Rep (Rab escort protein)
- rogdi (rogdi)
- Syx6 (Syntaxin 6)
- PICK1 (Protein interacting with C kinase 1)
- Syn (Synapsin)
- prt (portabella)
- fwe (flower)
- Syb (Synaptobrevin)
- CG1418 (uncharacterized protein)
- Scamp (scamp)
- nSyb (neuronal Synaptobrevin)
- Syx1A (Syntaxin 1A)
- Rab9 (Rab9)
- sky (skywalker)
- CanA1 (Calcineurin A1)
- Vap33 (VAMP-associated protein 33kDa)
- Clc (Clathrin light chain)
- MFS9 (Major Facilitator Superfamily Transporter 9)
- spas (spastin)
- cpx (complexin)
- Rab3 (Rab3)
- Syx7 (Syntaxin 7)
